Organism: Caenorhabditis elegans
Source: WormEnrichr library Coexpression Predicted GO Biological Process 2018
Set type: genes predicted for the term from their co-expression with genes already linked to it

Genes (159):
taf-11.1, zhp-3, cdt-1, gut-2, spr-3, R04B3.2, dcn-1, F18E3.10, epg-2, pir-1, Y34B4A.2, srh-141, skr-7, sex-1, lin-35, Y94A7B.11, cyn-4, sdz-28, pqbp-1.1, cdc-25.3, mdf-2, toe-2, kle-2, rsp-1, kbp-1,
mdt-18, srh-251, F33H2.3, gadr-4, ZK1127.3, vang-1, dot-1.4, sdc-1, epg-6, ari-1.3, pri-1, dsh-2, prps-1, pole-2, bud-31, flh-3, kin-33, mom-4, ergo-1, nrde-3, kbp-2, atg-16.1, fbxl-2, set-1, sir-2.1,
hst-2, srh-122, knl-1, rba-1, gadr-5, ari-1.2, lmn-1, zen-4, san-1, apm-3, C50F2.1, mis-12, rnr-2, aptf-4, rpa-1, swan-1, fndc-1, thoc-3, srh-301, rnr-1, xol-1, Y116A8C.19, asp-19, hda-3, srh-289,
snfc-5, csn-2, tba-1, pcn-1, dct-13, pap-1, div-1, pafo-1, bub-3, atg-7, apc-11, vet-6, ung-1, sms-2, cdk-11.2, gbh-1, ddx-17, mcm-7, asd-1, ceh-39, prmt-9, ddi-1, ubc-3, cnc-5, rpa-2,
wdr-5.1, cdk-1, cyb-1, cyn-8, srdf-2.1, repo-1, capg-2, ztf-11, F40F4.7, txt-2, atgl-1, cdl-1, snrp-40.1, rsp-6, sdz-12, lrr-1, R02C2.1, srh-67, aptf-2, pcm-1, efl-1, him-10, flh-1, baf-1, pcrg-1,
lin-65, F39F10.3, act-2, ets-7, pap-3, skr-10, hlh-3, sut-6, alg-2, pgp-4, ify-1, rsp-2, cul-1, lin-53, row-1, M04D5.1, fzy-1, gfi-3, snrp-3, ham-3, hlh-2, pdk-1, sup-36, Y60A9.3, sprp-4,
cdk-4, F19F10.1, hel-1, pold-2, cyb-3, gadr-3, ccch-5, unc-37, ubc-12

Gene set: regulation of ubiquitin-protein transferase activity (GO:0051438)
